Gene list: PRPF8
Species: Homo sapiens
Database: Enrichr library BioPlex 2017
Set type: proteins that physically interact with the named protein or belong to its complex
Resource: http://bioplex.hms.harvard.edu/

Genes (15):
- AAR2 (AAR2 splicing factor)
- BSG (basigin (Ok blood group))
- CD2BP2 (CD2 cytoplasmic tail binding protein 2)
- DDX23 (DEAD-box helicase 23)
- EAPP (E2F associated phosphoprotein)
- ECD (ecdysoneless cell cycle regulator)
- GCFC2 (GC-rich sequence DNA-binding factor 2)
- GPR156 (G protein-coupled receptor 156)
- KIAA1143 (KIAA1143)
- SNRNP40 (small nuclear ribonucleoprotein U5 subunit 40)
- SNRPE (small nuclear ribonucleoprotein polypeptide E)
- SNRPF (small nuclear ribonucleoprotein polypeptide F)
- SNRPG (small nuclear ribonucleoprotein polypeptide G)
- SNRPN (small nuclear ribonucleoprotein polypeptide N)
- TSSC4 (tumor suppressing subtransferable candidate 4)
